Gene set: GOMF_TRANSCRIPTION_COREGULATOR_ACTIVITY
Species: Mus musculus
Database: MSigDB 2026.2.Mm, GO molecular function
Description: transcription coregulator activity
Exact source: GO:0003712

Members (530):
Ccnd1, Ddx54, Tle7, Hdac1, Supt7l, Tob2, Nkx2-1, Trerf1, Myt1l, Trim30c, Nupr1, Parp14, Gmnn, Hdac9, Npat, Trrap, Trim33, Mamstr, Zfpm2, Pkm, Rad54l2, Yap1, Sdr16c5, Tcerg1, Wtip,
Runx1t1, Hmgb1, Pbxip1, Smarca2, Pygo1, Crtc1, Trib3, Tox2, Myocd, Trim14, Mak, Med8, Sirt6, Mycbp, Fiz1, Tcp10a, Arid5b, Kmt2c, Zmiz1, Ifi204, Nab1, Med22, Dyrk1b, Id1, Foxa2,
Brca1, Rbm39, Kat7, Mid2, Eid1, Jade1, Foxp3, Gtf2a1, Aff3, Pus1, Lmo1, Cir1, Ddx1, Irf4, Smad7, Ruvbl1, Rcor2, Rrp1, Hsbp1, Atf7ip2, Id4, Ncor2, Ddx5, Lpxn, Med26,
Lpin1, Nr0b2, Rcor1, Baz2a, Mysm1, Atxn7l3, Prdm8, Dcaf6, Ezh1, Uxt, Smarcd2, Ncor1, Kat6b, Btaf1, Zmiz2, Tle1, Zfpm1, Nfkb1, Rbbp8, Zic3, Aatf, Pias1, Trim30d, Mecp2, Dhx9,
Slc30a9, Med12l, Ldb2, Med7, Sin3a, Crebbp, Hdac3, Hipk2, Hdac5, Raly, Tle3, Nucks1, Bclaf3, Sfmbt1, Bcor, Tcf20, Sqstm1, Wnt3a, Sfmbt2, Crym, Drap1, Zcchc12, Trim62, Setd5, Asah1,
Bcorl1, Mta2, Pprc1, Actn2, Taf12, Tmf1, Zxdb, Wwc1, Hdac7, Ptchd1, Bend6, Dot1l, Gm20517, Ube3a, Kdm1a, Pou2af2, Tcerg1l, Pou2af1, Aff1, Cdca4, Ddit3, Med14, Dazap2, Jmy, Lmo3,
Rap2c, Mrtfb, Med31, Trim25, Mybbp1a, Trim31, Arrb1, Sp100, Tcf4, Snw1, Prkn, Hmgb2, Supt20, Ajuba, Mideas, Kmt5a, Dpf2, Smyd1, Arid5a, Trim28, Jmjd1c, Med10, Eomes, Cited2, Cdyl2,
Smarcd1, Med24, Ctnnb1, Taf6, Trim32, Sap18, Smarcb1, Parp9, Gps2, Tbx6, Bhlhe41, Sra1, Crtc3, Kdm3a, Notch4, Cnot9, Gon4l, Ccdc62, Gtf2a1l, Fhl2, Cebpz, Pir, Arid3a, Carm1, Kat6a,
Bcl10, Baz2b, Usp22, Prdm16, Wwox, Prpf6, Atf7ip, Tgfb1i1, Nrip1, Nsd1, Arl2bp, Cbfa2t2, Rcor3, Nfe2l1, Tdrd3, Tle2, Zfp354b, Srcap, Vhl, Lpin3, Jund, Kat5, Med6, Zbtb32, Daxx,
Thrap3, Sfr1, Ark2n, Mta1, Mier1, Csprs, Kat2b, Psip1, Zfp451, Eid2, Pex14, Phf10, Med21, Hipk3, Phf2, Taf11, Ssbp2, Usp21, Chd4, Mier2, C1qbp, Brd4, Rai1, Pdlim1, Ezh2,
Ruvbl2, Ncoa1, Hnrnpu, Birc2, Map3k10, Park7, Maml3, Arglu1, Med1, Zfp747, Maml1, Zfp764l1, Atn1, Ewsr1, Kdm3b, Smarca4, Elane, Pou2af3, Zmynd8, Tsc22d1, Wwtr1, Zfp366, Cmtm2a, Dnmt3b, Tcp10c,
Hmga2, Med27, Kdm5b, Nup98, Gmnc, Wbp2nl, Crtc2, Dmap1, Kmt2d, Tob1, Trim27, Wbp2, Rnf20, Ankrd1, Tbl1x, Bclaf1, Cited4, Lpin2, Mier3, Ccdc124, Nab2, Ncoa3, Zfp653, Med15, Jup,
Pmf1, Rwdd1, Foxh1, Usp16, Kctd15, Bcl3, Cebpg, Ss18, Ssbp3, Tada2a, Naca, Zfp747l1, Nrbf2, Med19, Mtdh, Actn4, Cpap, Hmga1, Parp10, Kmt2e, Ctbp2, Ncoa2, Camta1, Cabin1, Pa2g4,
Ss18l1, Hyal2, Sub1, Tada3, Wnt4, Edf1, Med16, Trip4, Zbtb46, Mlip, Sin3b, Trim21, Ddx17, Bcl9, Trp53bp1, Scai, Phf12, Trim66, Trim5, Notch1, Hipk1, Id3, Med9, Ing4, Psmd9,
Rybp, Muc1, Cbfb, Supt3, Cited1, Phf24, Smarcd3, Rbm14, Sting1, 5430402P08Rik, Med13l, Lmo4, Setd3, Zmynd11, Cbfa2t3, Sertad1, Hcfc1, Kdm4c, Tsg101, Kat8, Camta2, Ciita, Sap30l, Rrp1b, Hsbp1l1,
Flywch1, Tdg, Tada1, Trp53inp1, Vgll2, Cops5, Sap30, Aff2, Trim15, Fus, Id2, Akirin1, Mta3, Aip, Noc2l, Uri1, Pkn1, Basp1, Med13, Nrg1, Prkcb, Per2, Kat2a, Hr, Yaf2,
Ccar2, Sirt1, Niban2, Ep300, Ncoa4, Rbfox2, Med30, Yeats2, Trim24, Mrtfa, Eno1, Zfp541, Fhl5, Trim38, Med18, Nipbl, Calcoco1, Utf1, Taf5l, Elob, Irf2bp1, Med11, Ppargc1b, Ski, Nr0b1,
Rbpms, Med17, Tox3, Ppargc1a, Tle4, Npm1, Hdac4, Ptpn14, Kctd1, Riox2, Lcor, T, Cnot6, Xpc, Trim30a, Actn1, Sertad2, Dpf1, Tcp10b, Tbl1xr1, Zxdc, Maml2, Cops2, Ctbp1, Tle6,
Tfap2a, Akirin2, Wdr77, Trim37, Insm2, Bmal1, Mcidas, Irf2bp2, Bcl11a, Taf9, Dhrs7b, Taf6l, Apex1, Aff4, Trim13, Notch2, Zfp764, Dcc, Ncoa7, Aebp2, Spen, Ncoa6, Bud31, Hif1an, Dyrk1a,
Ldb1, Pcbd1, Brd8, Leo1, Mms19, Irf2bpl, Tle5, Trp53inp2, Phb1, Med29, Tada2b, Hdgf, Med4, Rela, Pias4, C1d, Hcfc2, Qki, Limd1, Med12, Eny2, Trim12c, Lmcd1, Hspa1a, Rere,
Lmo2, Nfkbiz, Bcl9l, Btg2, Mad2l2, Tacc1, Nr3c1, Cdyl, Kdm5a, Psmc3ip, Jazf1, Trim52, Asxl1, Casp8ap2, N4bp2l2, Pias2, Cys1, Acss2, Prmt5, Eid2b, Prmt2, Cd274, Maged1, Pml, Trim8,
Dnajb1, Ube2l3, Brd7, Cnot7, Ccar1
